duchenne muscular dystrophy
Homo sapiens, Harmonizome dataset GAD Gene-Disease Associations

A muscular dystrophy that has_material_basis_in X-linked disease caused by mutations in the DMD gene found on the X chromosome. It is characterized by rapidly progressing muscle weakness and muscle atrophy initially involving the lower extremities and eventually affecting the whole body. It affects males whereas females can be carriers. The symptoms start before the age of six and may appear at infancy. (Human Disease Ontology, DOID_11723)

Set type: disease
Association: gene-disease associations curated from genetic association studies
Measurement: genetic association by data aggregation from genome-wide association and other genetic association studies

Genes (1):
- DMD (dystrophin)
